chr2 26591357 26591420
Mus musculus, miEAA, miRBase Cluster precursor

microRNAs (2):
- mmu-mir-126a
- mmu-mir-126b
